Organism: Mus musculus
Source: Mouse Genome Informatics, Mammalian Phenotype annotations of single-gene genotypes

Genes whose perturbation gives this phenotype (7):
- Myf5 (myogenic factor 5): Myf5<tm2Tajb>/Myf5<tm2Tajb> PMID:17961534
- Foxj3 (forkhead box J3): Foxj3<Gt(XL913)Byg>/Foxj3<Gt(XL913)Byg> PMID:19914232
- R3hdml (R3H domain containing-like): R3hdml<tm1Mita>/R3hdml<tm1Mita> PMID:31524320
- Dmd (dystrophin, muscular dystrophy): Dmd<mdx>/Dmd<mdx> PMID:3239377
- Cd163 (CD163 antigen): Cd163<tm1(KOMP)Vlcg>/Cd163<tm1(KOMP)Vlcg> PMID:26242746
- Pomgnt1 (protein O-linked mannose beta 1,2-N-acetylglucosaminyltransferase): Pomgnt1<tm1Stk>/Pomgnt1<tm1Stk> PMID:19114101
- Il6 (interleukin 6): Il6<tm1Kopf>/Il6<tm1Kopf> PMID:18177723

Further genes annotated to more specific terms (1):
2310065F04Rik

Phenotype: abnormal skeletal muscle satellite cell proliferation
anomaly in the ability of the elongated, spindle-shaped cells located between the basal lamina and the plasmalemma of a muscle fiber to undergo expansion by cell division, usually triggered by injury or disease; these cells are mostly quiescent, but upon activation they divide to produce cells that generate new muscle fibers
Identifier: MP:0009410
Parent terms: is a abnormal cell proliferation; is a abnormal muscle physiology
Child terms with annotated genes: increased skeletal muscle satellite cell proliferation (1)
